Transcription factor: ANHX (anomalous homeobox)
Species: Homo sapiens
Database: ChEA3 tissue library, breast
Content: genes co-expressed with the factor in samples of this tissue

Co-expressed genes (300):
RP11-812E19.5, GLULP6, CEACAMP3, GGN, RPS2P28, OR13C6P, RFKP1, OR2W4P, OR5M12P, LL0XNC01-221F2.2, SLC22A2, PEX16, AC092568.1, CSTP1, PRLHR, RP11-260A9.1, PIK3R5, UBQLN4P1, TBC1D3P6, RP11-438F14.10, DNAJC19P2, POU5F1P2, GEMIN2P1, RP11-64C12.9, DUX4L12,
TRMT112P7, RP11-359P18.8, IPPKP1, EEF1DP8, ASCL5, H2ACP1, RP11-357G3.1, RP11-31H15.2, OR9G9, AHCYP4, KRTAP23-1, SPATA3, AZIN2, RP11-85L21.5, VGLL2, GS1-388B5.5, RP11-368M16.5, OR6C3, SLC47A1P1, RP11-453D16.1, ZFYVE9P2, AP000350.7, COX11P1, OR2W5, RP11-5P18.11,
SNX18P27, SRIP1, OR1L8, OR2G6, BUB1B-PAK6, ITGB7, RP11-468E2.6, RPS12P27, RP11-34H11.3, ABT1P1, FMO8P, OR2S1P, LRRC14, RP11-332G1.1, UBA52P5, CRIPTOP7, RP5-1025A1.2, AP000457.2, OR7G1, IGHVII-30-1, CCKAR, THAP7, CDK2AP2P2, MTCO2P24, MARK2P14,
RP11-471N19.1, NPFF, OR1M4P, OR10G3, RP11-314A15.2, IGLV3-30, GJD3, RP11-218C23.1, HAND1, CTD-2509G16.1, IGHVII-31-1, RP11-261B23.1, PAWRP1, CHCHD2P8, RP11-59K5.1, TMEM247, RP11-793H13.10, RP4-657M3.2, H2AZP1, MTND1P26, SAPCD2P2, Z84721.4, TNP1, GS1-388B5.4, POM121L14P,
SALL4P5, EEF1GP7, RHBDL3, IGLCOR22-2, TREHP1, RP11-326L9.2, SPHKAP, TRBVB, HCRTR1, CCR9, AC006499.3, RP11-876N24.1, RP11-467D10.2, RP11-73M18.11, OR2G2, PCDHA2, SPMIP10, RP5-879K22.1, PDX1, WI2-2334D6.1, DUX4, MAF, RP11-379K17.2, KLHL18, FRMD1,
RP11-340I6.4, REG3A, MYH7, RSPO3, IFNWP2, MYBBP1A, RP11-123G9.1, MTCO1P51, SPATA31D2P, RP1-31B8.1, ZDHHC19, OR8J3, CDRT15P1, OR10J5, ENTR1P2, HTR6, NIPA2P5, DND1P1, RP11-670N15.2, CIMAP2, RP11-74M13.6, CH17-248H7.3, ANKRD54P1, CROCCP1, SMARCD1,
KLK1, RP11-677O4.4, ATP6V1G1P3, RP11-467H10.1, SLC35G4, LL0XNC01-116E7.1, RPL7P43, CAPNS1P1, ITLN2, PCDHA12, AC027612.4, CTF1, AC104389.32, TUBA3GP, RPL7AP65, SLC6A21P, PABPN1L, GUCY2F, CHRNA6, RP11-613F7.1, RP11-259G18.1, HIRAP1, CTBP2P6, FAM182B, AC018641.7,
DAZAP2P1, RP5-1119A7.11, CAP1P2, RP11-12A20.7, RP11-3M1.3, VDAC2P3, DRC2, BTG1P1, RBM17P2, MAST4, BCRP4, OGFOD2, AC005014.5, CFL1P7, MUL1, SMAD7, RP11-764I5.1, RP3-407E4.4, NPC1L1, PCDHA9, HMGN2P35, NIFKP9, RP1-172N19.4, MTND4P1, NUP210P2,
RP1-137F1.3, RP11-368M16.9, TNIP2, RP5-1121H13.1, CCL3P1, RP11-93I21.2, RP11-536C10.12, AC004069.1, SAPCD2P4, OR4G1P, RPL35AP19, GHRHR, CHCHD2P4, PCDHA8, ELFN1, GRID2, IFT70A, C5orf52, NPM1P2, SGCZ, RP11-958J22.2, IQCF5, MACROD2, RP5-837I24.1, RP1-28C20.1,
RP11-123N4.4, GRIN3A, THRAP3P1, NMRK2, RP11-22N12.2, STX1B, PRDM12, NAGPA, IGLVI-68, CLEC4M, KATNBL1P1, LCE1E, TCEA1P3, CENPUP1, RP11-385N17.3, GPR79P, MTCO2P33, OTOP1, RP11-100G15.7, RP11-85D18.1, TMEM202, RP11-96J15.1, FAM90A20, CRHR2, THEMIS3P,
KCNIP3, SLC35E1P1, RP11-286N22.8, MYNN, ZNF513, RP4-756H11.4, SCMH1, TRIM15, PLA2G4D, TMCO5B, DUSP2, CES1P2, TOB2, PRKAG3, TRPV5, LUC7L, SLC45A1, CTD-2192J16.20, RP11-613H2.1, IGLV3-32, RP11-294C11.5, ANKRD30BP3, RP11-449I17.9, GPS2P2, SYNE3,
LA16C-60G3.7, MTND2P4, AP001258.5, OR5C1, JMJD7, RNF212, KASH5, AC092646.1, SNRPCP11, RP11-452D2.2, IGKV1OR2-1, KLHL22, YJU2, PRLH, RPL5P33, CH507-236L23.2, CH507-338C24.2, H2BC14, RP11-30M20.1, LL0YNC03-29C1.1, DEFB133, CD1B, LPAR2, KLHDC8A, LCN9
